RNA-binding protein FUS messenger RNA (FUS mRNA)
Therapeutic Target Database, clinical trial target

Gene: FUS
Synonyms: 75 kDa DNA-pairing protein (mRNA); Oncogene FUS (mRNA); Oncogene TLS (mRNA); POMp75 (mRNA); Translocated in liposarcoma protein (mRNA)
Class: mRNA target
Function: DNA/RNA-binding protein that plays a role in various cellular processes such as transcription regulation, RNA splicing, RNA transport, DNA repair and damage response (PubMed:27731383). Binds to nascent pre-mRNAs and acts as a molecular mediator between RNA polymerase II and U1 small nuclear ribonucleoprotein thereby coupling transcription and splicing (PubMed:26124092). Binds also its own pre-mRNA and autoregulates its expression; this autoregulation mechanism is mediated by non-sense-mediated decay (PubMed:24204307). Plays a role in DNA repair mechanisms by promoting D-loop formation and homologous recombination during DNA double-strand break repair (PubMed:10567410). In neuronal cells, plays crucial roles in dendritic spine formation and stability, RNA transport, mRNA stability and synaptic homeostasis (By similarity). {ECO:0000250|UniProtKB:P56959, ECO:0000269|PubMed:10567410, ECO:0000269|PubMed:24204307, ECO:0000269|PubMed:26124092, ECO:0000269|PubMed:27731383}.

Drugs by highest clinical status
Phase 3: ION363
